Organism: Mus musculus
Source: Alliance of Genome Resources disease annotations
Evidence codes: IEA electronic annotation

Associated genes (1):
- Ufc1 (ubiquitin-fold modifier conjugating enzyme 1): implicated via orthology, IEA based on UFC1 (Hsa), Ufc1 (Dme)

Disease: neurodevelopmental disorder with spasticity and poor growth
An autosomal recessive intellectual developmental disorder characterized by axial hypotonia, delayed psychomotor development, poor feeding, and failure to thrive with onset in early infancy that has material basis in homozygous mutation in the UFC1 gene on chromosome 1q23.
Identifier: DOID:0070421
Synonyms: NEDSG; UFC1-RELATED CONDITION
Parent terms: is a autosomal recessive intellectual developmental disorder; is a Growth Disorders; is a Muscle Spasticity
